# replication fork

Organism: Escherichia coli K-12
Source: Gene Ontology annotations
Aspect: cellular component
Evidence codes: IBA biological aspect of ancestor

The Y-shaped region of a replicating DNA molecule, resulting from the separation of the DNA strands and in which the synthesis of new strands takes place. Also includes associated protein complexes.

Genes annotated directly (1):
- yedK (genome maintenance protein): is active in, IBA

Further genes annotated to more specific terms (27):
diaA dnaA dnaB dnaC dnaE dnaG dnaN dnaQ dnaT dps hda holA holB holC holD holE hupA hupB priA priB priC rarA recQ rep rplB
ssb topB

Identifier: GO:0005657
Parent terms: is a cellular anatomical structure; part of chromosome
Child terms with annotated genes: replisome (26); cytoplasmic replication fork (2)
